# ketone biosynthetic process

Organism: Gallus gallus
Source: Gene Ontology annotations
Aspect: biological process
Evidence codes: IEA electronic annotation

The chemical reactions and pathways resulting in the formation of ketones, a class of organic compounds that contain the carbonyl group, CO, and in which the carbonyl group is bonded only to carbon atoms. The general formula for a ketone is RCOR, where R and R are alkyl or aryl groups.

Genes annotated directly (1):
- BDH1A (3-hydroxybutyrate dehydrogenase 1A): involved in, IEA

Further genes annotated to more specific terms (17):
- COQ2 (coenzyme Q2, polyprenyltransferase)
- COQ5 (coenzyme Q5, methyltransferase)
- COQ6 (coenzyme Q6, monooxygenase)
- COQ4 (coenzyme Q4)
- CACNA1H (calcium voltage-gated channel subunit alpha1 H)
- RTN4IP1 (reticulon 4 interacting protein 1)
- COQ9 (coenzyme Q9)
- CYP21A1 (cytochrome P450 family 21 subfamily A member 2)
- COQ8A (coenzyme Q8A)
- COQ7 (coenzyme Q7, hydroxylase)
- UBIAD1 (UbiA prenyltransferase domain containing 1)
- PDSS1 (prenyl (decaprenyl) diphosphate synthase, subunit 1)
- COQ3 (coenzyme Q3, methyltransferase)
- CYP17A1 (cytochrome P450 family 17 subfamily A member 1)
- TPI1 (triosephosphate isomerase 1)
- SRD5A2 (steroid 5 alpha-reductase 2)
- NDUFA9 (NADH:ubiquinone oxidoreductase subunit A9)

Identifier: GO:0042181
Synonyms: ketone anabolism; ketone biosynthesis; ketone formation; ketone synthesis
Parent terms: is a ketone metabolic process; is a small molecule biosynthetic process
Child terms with annotated genes: menaquinone biosynthetic process (1); methylglyoxal biosynthetic process (1); aldosterone biosynthetic process (1); cortisol biosynthetic process (3); vitamin K biosynthetic process (1); testosterone biosynthetic process (1); quinone biosynthetic process (12)
